Phenotype: Trichilemmoma
Species: Homo sapiens
Database: Human Phenotype Ontology gene annotations
Description: A benign tumor originating from the outer root sheath of the hair follicle.
Identifier: HP:0012844
Synonyms: Tricholemmoma
Parent terms: is a Hair follicle neoplasm

Genes with this phenotype in their diseases (5):
- GJB6 (gap junction protein beta 6): KID syndrome (ORPHA:477, very rare)
- SEC23B (SEC23 homolog B, COPII component): Cowden syndrome 7 (OMIM:616858)
- PTEN (phosphatase and tensin homolog): Lhermitte-Duclos disease (ORPHA:65285, frequent)
- KLLN (killin, p53 regulated DNA replication inhibitor): Cowden syndrome 4 (OMIM:615107)
- GJB2 (gap junction protein beta 2): KID syndrome (ORPHA:477, very rare)
